Organism: Rattus norvegicus
Source: Reactome, Enrichment Map gene sets
Note: members projected from human orthologs

Genes (65):
Cyp21a1 Cyp7a1 Arnt Pomc Cyp7b1 Tbxas1 Fdx2 Cyp2c6 Cyp4v3 Cyp2s1 Cyp4a3 Cyp26a1 Cyp2j16 Cyp2a1 Cyp3a23-3a1 Cyp2b21 Cyp2e1 Cyp2d4 Cyp3a62 Cyp39a1 Cyp46a1 Cyp2a2 Ncoa2 Cyp4a2 Cyp4f1
Cyp2j3 Cyp1a2 Cyp51 Cyp4b1 Cyp4a1 Cyp26b1 Cyp4a8 Ahr Ptgis Cyp27b1 Cyp8b1 Cyp27a1 Cyp11a1 Rxra Cyp2u1 Cyp24a1 Cyp4f40 Cyp2w1 Cyp3a18 Cyp4f18 Ncoa1 Fdxr Cyp4f4 Cyp11b2 Cyp19a1
Ahrr Cyp2a3 Cyp2r1 Cyp2c66 Cyp11b1 Cyp11b3 Fdx1 Cyp3a2 Cyp1b1 Arnt2 Cyp3a9 Nr1h4 Cyp1a1 Cyp26c1 Cyp2f4

Pathway: Cytochrome P450 - arranged by substrate type
Identifier: 10184095
